Cell type: Memory B cell, Spleen
Species: Mus musculus
Database: CellMarker 2.0
Cell Ontology: CL:0000787
Papers: Discrete populations of isotype-switched memory B lymphocytes are maintained in murine spleen and bone marrow. Nature communications 2020 (PMID 32444631) | Limited access to antigen drives generation of earlyB cell memory whilerestraining the plasmablastresponse. Immunity 2021 (PMID 34525339) | Immunizations with diverse sarbecovirus receptor-binding domains elicit SARS-CoV-2 neutralizing antibodies against a conserved site of vulnerability. Immunity 2021 (PMID 34788600)
Tissue: Spleen
Condition: normal

Marker genes (7):
- Cd80 (CD80 antigen): experiment (PMID 34525339)
- Cxcr3 (C-X-C motif chemokine receptor 3): experiment (PMID 32444631)
- Ighg1 (immunoglobulin heavy constant gamma 1 (G1m marker)): reported as IgG1; experiment (PMID 34788600)
- Itgam (integrin alpha M): experiment (PMID 32444631)
- Nt5e (5' nucleotidase, ecto): experiment (PMID 34525339)
- Pdcd1lg2 (programmed cell death 1 ligand 2): experiment (PMID 34525339)
- Ptprc (protein tyrosine phosphatase receptor type C): reported as B220; experiment (PMID 34788600)
